Myasthenia gravis autoimmune experimental
Rattus norvegicus, miEAA, MNDR precursor

microRNAs (9):
rno-mir-328a, rno-mir-101a, rno-mir-326, rno-mir-33, rno-mir-181c, rno-mir-423, rno-mir-143, rno-mir-151, rno-mir-145
